# HCC95

Organism: Homo sapiens
Source: Harmonizome dataset CCLE Cell Line Gene Expression Profiles
Set type: cell line
Association: gene-cell line associations by differential expression of gene across cell lines
Measurement: gene expression by microarray

High expression (301):
NRG1, PRB3, KRTAP10-11, WWTR1-AS1, FJX1, NAT10, IFTAP, UBA2, CYP4F11, TRIM44, TP53AIP1, ADCY10, SESN3, TMEM17, TTF2, PIGW, EXOC3-AS1, TBCCD1, PDHX, SPATA25, COMMD9, CTRB2, DSPP, TTI2, GPR37L1,
NXF5, POU3F4, LCLAT1, ADIPOR1, COMMD2, TP63, NCBP2, XTBD1, GCLC, ITM2B, TRAF6, TBL1XR1, SRY, TTC23L, RFC4, C7orf33, TREML3P, LOC221122, FBXL16, TXNDC2, CENPH, WFDC10A, SPAG8, HSPA1B, LOC100129361,
LOC100506790, EEF1AKMT2, ACTL6A, SMIM19, SLC47A2, BAG4, GINS4, LILRB3, TAC4, CYP51A1, GCLM, ACKR3, SDHAF3, WDR38, LILRB5, LALBA, VDAC3, FAM170B, TRIM59, MKRN7P, RNF168, KLHL12, THAP5, LOC728819, ADH7,
SPRTN, PRR32, MAK16, MAGI1-IT1, MAT2B, B3GALNT2, OIP5, PTHLH, RPL39L, PANX3, TPMT, TEX35, IL1RAP, LOC284788, SCNN1A, AKR1E2, SPTLC1, BRD1, LSM1, CAMSAP2, CD44, GCNT7, TRIM7, ANKRD60, HSPB3,
GTF2F2, TTBK2, IQCF4P, ZACN, B3GAT1-DT, RPL35A, ME1, SNORD8, LOC100128164, ZNF80, SLC20A2, RTEL1-TNFRSF6B, KDM1B, AKR1C2, TMEM38B, PATE1, CDX4, CAT, MS4A6E, HRG, ERLIN2, FCN2, YWHAG, LOC340107, ADRA2C,
SFT2D3, NTRK2, COX4I2, PARG, CERS3, SDF2, FGFBP1, LOC100133461, PCDHB18P, SLC30A3, OR1F1, CHCT1, SFRP5, BANF2, DEK, CYP4A11, OR5E1P, FEZ1, MPPED2, ADIG, FAM238C, KPNA2, SLC71A2, LILRA4, TRMT61B,
CEP55, CACNG8, FETUB, PLPBP, YBX3, LOC100507419, GATA5, C9orf50, GBP6, LOC100506286, FUBP3, C17orf75, XGY2, FAM169BP, IGLV3-19, CCSER1, SACK1H, CSHL1, PIGX, OR2F1, PCDH11X, SLFNL1, ENPP7, MBD3L1, AKAP4,
JADE2, TYMSOS, CALML3, USP43, CCL27, DLX4, ACKR5, DDHD2, MGME1, LOC100506406, DBR1, C14orf180, NAA35, COA6, LRTM2, TENM2, NDUFB5, NAP1L2, EHHADH, NMUR1, F13B, TASP1, ZNF704, SLC4A9, TM2D2,
DTD1, LOC100506368, PIGS, AKR1C1, CXCL9, SPAST, SCPEP1, SELENOI, RNF170, IFNK, NFE2L2, DAB2IP, TPRG1, CCDC185, KRT13, C8orf74, PHF2, ISCA1, ATP4B, TIPARP-AS1, YES1, CNOT6, ZNF639, LINC00471, HAMP,
RHNO1, LINC00470, MYADML2, FOXE1, USP26, CACNA1S, DNAJC21, SLC25A47, PPIL1, SUMO4, INTS2, MRPL50, DTD2, DGCR5, ACP4, NMRAL2P, CBLIF, FLJ31356, OTOS, DENND6A, ATAD3C, KIF13A, TMEM223, WDR53, C3orf22,
SPIN1, PART1, LYLDT1, JAKMIP3, LOH12CR2, ATRN, AEBP2, KLK2, LOC100130331, FOXK1, SPESP1, RDH16, ZPBP, ESRG, PRB4, NEFL, CLDN8, BPIFA2, GLUL, SLCO1B1, PFN2, KIF19, FOLH1, TMEM72-AS1, NKX2-3,
LCN1, APCS, NCR2, DMRT3, NF1, RAG1, STARD7, MFN1, KIF5A, ACAP2, NSD3, LDHC, F11, USP14, PGLYRP1, SFXN1, GIT1, RMST, GRIK1-AS1, GJA3, PTGDR2, ARHGAP11A, LAMTOR4, SENP5, SELENOT,
MIR205HG

Low expression (406):
RAB3GAP2, CYTH2, WDR13, NAGK, CRTC2, TSR2, TRIP11, SMG5, TFPT, PEX12, COPA, RIPK1, GPKOW, DCAF5, PXDNL, KCNB1, PHC2, ADCK5, TGFB3, SMARCAD1, WDR45, PRPF3, SCYL3, PRP4K, RRAGB,
ZNF526, TIMM17B, UBA1, ZSWIM3, ATG13, PQBP1, ZFYVE1, AKAP17A, CTSK, TYK2, ZSCAN22, SMG9, ARAF, EPX, BBC3, TTC17, PPP5C, SLC2A2, PPP2R1A, TADA2B, GCC2, HECTD3, IPO13, LRRC41, SEBOX,
EEA1, CA5B, SLC25A6, ZNF479, FMOD, TBC1D25, STX12, ATOSB, GOLGB1, POLDIP3, ZRSR2, PLEKHJ1, PI4KB, DNM2, HSH2D, NDUFB4, FOXL2, PET100, USP4, LOC644794, IP6K1, TOB2, TBL1Y, BCLAF3, HTT,
CLK2, BPHL, GRIPAP1, L3MBTL2, POLR3C, TMEM132C, ALDH16A1, VRK3, LYL1, RASSF1, MED14, PPOX, CCNL2, GGTLC1, UBR4, CRBN, FIZ1, MED9, UXT, C2, CALM3, WDR83OS, CXorf38, PEX19, SOS1,
CC2D1B, HMG20B, DDX1, LARP7, MYPN, USP9X, LIPE, MPHOSPH10, NIT1, ARHGEF9, RNF146, MCAT, GNL3L, DNAJC13, TRIM33, ULK4, ZNF787, M1AP, RBM41, NLRP10, ZNF646, FBXO42, C8orf44, PHKA2, ACAA2,
SOD3, SOS2, ELMOD3, CHID1, SLC35A2, CELF3, SEPTIN2, RBM5, TBC1D15, TRPC4AP, NOXA1, PEAR1, NRL, FAM120C, TSSC4, SSR2, TAMALIN, DLG4, SOX21, CERS2, STK40, DYDC2, LOC100506124, PANK4, DMAP1,
HDAC6, SMARCAL1, SHARPIN, ANKS1B, DNAJC11, ISLR, AKIRIN1, CTNS, ZNF574, FGF4, AP2A2, HNRNPCL1, TRAPPC12, RPAP2, WFDC1, EYS, SLC35B3, OR5V1, LOC441601, HECTD4, ARFGAP2, CSF1R, CLEC16A, CENPT, RBBP6,
FUS, SLC7A4, GORASP1, MBTPS2, ZNF230, ZNF148, LRRC58, MCL1, RNF123, PPP1R9B, SZRD1, LAMTOR5, GTF2H5, FARS2, PDHA1, QTRT1, B4GALT3, SPATA22, MDM4, CEP350, CCDC120, IDH3G, ZNF226, WNT1, TMEM151A,
ATF6, SERPINA3, ARHGAP33, CLEC4M, PINK1, LUC7L, PIP5K1A, AMIGO3, SYNPR, ZNF224, COLEC10, SZT2, MAGED2, ZNF234, TOM1, UBAP1, RBBP7, SRSF4, PDE2A, ZNF687, POTEKP, HOXB1, SYPL2, RAB9A, TOE1,
ZNF674, ELL, POLM, ECHDC1, AKAP10, GMPR2, ASZ1, NKAIN3, BTD, LRIG2, ALDH8A1, AFG1L, AGPAT4-IT1, FNBP4, FBXO31, GEMIN8, FXR2, CSRNP1, TAOK2, DCAF8, METTL15, BLZF1, DPP9, SKAP1, ACTB,
ZNF654, RAPGEF2, CIMAP1D, KRABD4, PIK3C3, NT5DC3, EXOC2, TMF1, RTEL1, TXNIP, CENPE, MOSPD2, ZNF41, TRIM62, RRP1, TXN2, H2BC10, MIR210HG, VCF2, MAN2B1, LOC283038, KDM5C, CPSF1, CDK16, PTAR1,
VPS53, SULT2A1, FHIP1B, CLK1, CCT3, KLHL22, RNF220, CFP, DZIP3, DNASE2B, MGRN1, MKRN2, CCDC186, FTSJ1, SLC9A7, SH3GL1P2, TRMT2A, PRR19, ZNF324, KDM4A, LYPLA2, ZBTB1, TIA1, OR2S2, PRPF31,
SEC61A1, ELOF1, ZBTB20, SSTR2, ECRG4, RHEX, ASB8, TWF2, TMBIM4, STK36, PCBP4, SLC3A1, MCM3AP, RGS7BP, IGLV1-40, RHCE, OR51I2, GPR25, TINF2, MYL10, SMPD1, NEMF, MECR, DDX17, TMEM222,
SYMPK, CSRNP2, RELT, TMEM131L, TPR, PHETA1, FBXL6, NFXL1, LOC284561, TMED6, MED25, SLC12A3, TXLNG, INGX, HUWE1, ANKLE2, NDUFS5, LTK, LDB1, PRKY, APH1A, GBA2, BRAP, GNRHR, DXO,
DCP1A, DSCR4, NR1H2, ARFRP1, MFSD8, ME3, C1orf50, TMEM18, GLYR1, HIF3A, EDF1, KEL, HCFC2, CLCN5, TRAF2, TRIM58, MTFR1L, RIC8A, FGL1, SCMH1, CCDC152, RBFA, LRRC46, BSN-DT, GLS,
ASTE1, MANBA, THOC2, TLL1, SMC5, TFIP11, PCDHGA10, ATP6V0D1, NKTR, NECTIN3-AS1, SCLT1, GCM1, MED8, FKRP, LINC02880, CCDC66, ZMYM6, LINC00518, LRRC25, GOLGA4, IFI27L1, QNG1, RBM10, SNAPC2, KIFAP3,
FARSA, APEX2, UFC1, PRG4, TIMM13, HSD17B10
